Organism: Drosophila melanogaster
Source: FlyBase gene groups

Members (7):
CG14615 CG5783 CG15628 CG17681 Glyat CG15155 CG12560

Gene group: Glycine n-acyltransferases (GLYAT)
Identifier: FBgg0002090
Parent terms: subgroup of Non-aminoacyl acyltransferases (NAAAT)
